Organism: Homo sapiens
Source: miEAA, GO Annotations indirect mature

microRNAs (35):
hsa-miR-423-5p, hsa-miR-4745-3p, hsa-miR-4779, hsa-miR-6077, hsa-miR-3960, hsa-miR-6789-3p, hsa-miR-4285, hsa-miR-8072, hsa-miR-26b-5p, hsa-miR-4632-3p, hsa-miR-6832-3p, hsa-miR-6132, hsa-miR-765, hsa-miR-3184-5p, hsa-miR-129-5p, hsa-miR-1207-5p, hsa-miR-4433b-5p, hsa-miR-486-3p, hsa-miR-6775-5p, hsa-miR-1247-3p, hsa-miR-1538, hsa-miR-7106-5p, hsa-miR-6721-5p, hsa-miR-6727-5p, hsa-miR-4763-3p,
hsa-miR-6825-5p, hsa-miR-4508, hsa-miR-5090, hsa-miR-6753-5p, hsa-miR-339-5p, hsa-miR-4767, hsa-miR-1827, hsa-miR-6836-5p, hsa-miR-3141, hsa-miR-4467

microRNA set: microtubule cytoskeleton organization involved in establishment of planar polarity (GO:0090176)
